microRNA: hsa-miR-4758-3p
Species: Homo sapiens
Database: DIANA-TarBase v9

Targets supported by HITS-CLIP (3):
- SHROOM3 (shroom family member 3)
- PIK3CA (phosphatidylinositol-4,5-bisphosphate 3-kinase catalytic subunit alpha)
- MCM7 (minichromosome maintenance complex component 7)
